Macrophage, Serum
Mus musculus, CellMarker 2.0

Cell Ontology: CL:0000235
Papers: Regulation of alternative macrophage activation in the liver following acetaminophen intoxication by stem cell-derived tyrosine kinase. Toxicology and applied pharmacology 2012 (PMID 22575169) | Lactobacillus reuteri prevents diet-induced obesity, but not atherosclerosis, in a strain dependent fashion in Apoe-/- mice. PloS one 2012 (PMID 23056479) | FXR agonist GW4064 alleviates endotoxin-induced hepatic inflammation by repressing macrophage activation. World journal of gastroenterology 2014 (PMID 25339829) | Brazilin Ameliorates Diabetic Nephropathy and Inflammation in db/db Mice. Inflammation 2017 (PMID 28497277) | Melatonin protects mice against stress-induced inflammation through enhancement of M2 macrophage polarization. International immunopharmacology 2017 (PMID 28505494)
Tissue: Serum
Condition: normal

Marker genes (4):
- Cd68 (CD68 antigen): experiment (PMID 28497277)
- Nos2 (nitric oxide synthase 2, inducible): experiment (PMID 28505494)
- Cd40 (CD40 antigen): experiment (PMID 28505494)
- Adgre1 (adhesion G protein-coupled receptor E1): reported as F4/80; experiment (PMID 22575169, 23056479, 25339829)
